KEL (Homo sapiens): relations recorded in MSigDB transcription factor motif sets

KEL has its expression controlled by ATP12A; GATA1; MAZ; PAX4.